Disease: autosomal dominant nonsyndromic deafness 81
Species: Homo sapiens
Database: Rat Genome Database disease ontology annotations
Description: An autosomal dominant nonsyndromic deafness that has material basis in heterozygous mutation in the ELMOD3 gene on chromosome 2p11.
Identifier: DOID:0070608
Synonyms: autosomal dominant deafness 81; DFNA81; HEARING LOSS, AUTOSOMAL DOMINANT 81
Parent terms: is a autosomal dominant nonsyndromic deafness
Evidence codes: IAGP association of genotype and phenotype

Genes annotated directly (1):
- ELMOD3 (ELMO domain containing 3): IAGP from OMIM; IAGP from ClinVar PMID:25741868; IAGP from ClinVar PMID:28492532
